Compounds and their targets, Probes & Drugs
Organism: Homo sapiens
Each line gives the genes, then the name.

MDM2 (biochemical pActivity 5.67) -> PD146897
MDM2 (biochemical pActivity 5.68) -> PD144964
MDM2 (biochemical pActivity 5.7) -> YH239-EE
MDM2 (biochemical pActivity 5.7) -> WAY-322096
MDM2 (biochemical pActivity 5.7) -> PD144972
MDM2 (biochemical pActivity 5.72) -> PD144966
MDM2 (biochemical pActivity 5.75) -> PD144958
MDM2 (biochemical pActivity 5.75) -> PD144968
MDM2 (biochemical pActivity 5.75) -> PD144974
MDM2 (biochemical pActivity 5.77); TP53 (biochemical pActivity 5.66) -> PD146958
MDM2 (biochemical pActivity 5.77; cellular pActivity 4.8) -> PD144948
MDM2 (biochemical pActivity 5.8); TP53 (biochemical pActivity 5.8) -> PD146723
MDM2 (biochemical pActivity 5.81); TP53 (biochemical pActivity 5.81) -> PD146595
MDM2 (biochemical pActivity 5.82) -> PD144970
MDM2 (biochemical pActivity 5.82); TP53 (biochemical pActivity 5.82) -> PD147915
MDM2 (biochemical pActivity 5.83); TP53 (biochemical pActivity 5.83) -> PD147023
MDM2 (biochemical pActivity 5.85) -> PD144956
MDM2 (biochemical pActivity 5.85); TP53 (biochemical pActivity 5.85) -> PD146861
MDM2 (biochemical pActivity 5.88); TP53 (biochemical pActivity 5.88) -> PD146707
MDM2 (biochemical pActivity 5.91); TP53 (biochemical pActivity 5.91) -> PD147489
MDM2 (biochemical pActivity 5.92; cellular pActivity 4.78) -> PD144945
MDM2 (biochemical pActivity 5.96; cellular pActivity 4.74) -> PD145571
MDM2 (biochemical pActivity 5.99); TP53 (biochemical pActivity 5.99) -> PD146359
MDM2 (biochemical pActivity 6.04); MDM4 (biochemical pActivity 4.44); TP53 (biochemical pActivity 6.04) -> PB12
MDM2 (biochemical pActivity 6.05) -> PD144741
MDM2 (biochemical pActivity 6.06); TP53 (biochemical pActivity 6.06) -> WAY-300374
MDM2 (biochemical pActivity 6.06); TP53 (biochemical pActivity 6.06) -> PD146585
MDM2 (biochemical pActivity 6.06; cellular pActivity 4.28) -> PD145776
MDM2 (biochemical pActivity 6.07) -> PD146597
MDM2 (biochemical pActivity 6.08); MDM4 (biochemical pActivity 6.11; cellular pActivity 6.07) -> SJ 172550
MDM2 (biochemical pActivity 6.08); TP53 (biochemical pActivity 6.08) -> PD120607
MDM2 (biochemical pActivity 6.08); TP53 (biochemical pActivity 6.08) -> PD146924
MDM2 (biochemical pActivity 6.08); TP53 (biochemical pActivity 6.08) -> PD147340
MDM2 (biochemical pActivity 6.09) -> PD147067
MDM2 (biochemical pActivity 6.09); TP53 (biochemical pActivity 6.09) -> PD144873
MDM2 (biochemical pActivity 6.1) -> PB11
MDM2 (biochemical pActivity 6.1) -> PD144946
MDM2 (biochemical pActivity 6.11); TP53 (biochemical pActivity 6.11) -> WAY-226114
MDM2 (biochemical pActivity 6.12; cellular pActivity 4.66) -> PD145734
MDM2 (biochemical pActivity 6.13) -> PD144949
